Organism: Homo sapiens
Source: ChEA3 tissue library, breast
Content: genes co-expressed with the factor in samples of this tissue

Co-expressed genes (300):
PGLYRP4, SULT4A1, RP3-384D21.2, GTF2IP20, PIGZ, TRIM50, AP000436.4, RP13-34L8.7, RP5-965K10.3, RP11-260N14.1, ZNF256, RP11-645C24.4, RP11-431K24.2, OR52P2P, OR10A2, CLK4, LMAN1L, TACR3, MTCO3P41, RP11-435I10.6, RP11-467J12.2, DNM1P49, RGP1, AC009500.2, OR7E1P,
RP11-350G8.4, RP11-335E14.1, PGA4, IFNNP, SIGLEC18P, RP11-451O13.1, OR4F1P, AC114755.4, CSPG4P5, SUB1P2, OR9I2P, RP11-241I20.1, AC138647.1, TRBV22-1, YWHABP1, GFY, RP11-347C12.8, CTC-431G16.3, RADIL, ALG1L13P, RP11-2L13.1, OR7E15P, DDX18P6, FEN1P1, HLA-DPA3,
RP11-810P12.1, HMGB3P19, NAIP, ST13P5, RP11-57A19.4, MARK2P13, TUBB2B, AC012362.3, CST11, AL022344.2, RPL26P34, RPSAP17, CTD-2197M16.1, RP11-126F18.2, RP11-146P2.1, RYR1, ZNF426, RP11-378I6.2, RP11-560L11.1, WFDC13, MTATP6P22, PCNAP1, NOS2P1, MTATP6P21, SNRPGP3,
LGALS8, RPL21P112, OR2L3, CYP4A26P, PPIAP19, CYP4F24P, RP11-121C6.4, GSTM4, ENPP7P13, CEACAMP11, MTCO3P35, RPL29P30, CHCHD4P3, CNOT4P1, PDE6C, HNRNPCL3, ADAM6, PANX3, FAM86B3P, RPL22P19, DUX4L7, CYP3A7-CYP3A51P, ZNF343, TMEM114, PGA3,
LL22NC03-84E4.13, NRBF2P4, DUSP5P2, RP11-353J17.3, RP11-471B18.1, RPS6P23, IGHVII-26-2, AC013442.1, CTD-2007F2.1, KLF17P2, KCNQ2, USP17L27, USP17L28, USP17L29, USP17L30, RP11-885B4.2, OR5D16, GOLGA8A, RP11-19P22.6, CUL1P1, TBC1D3G, SCP2D1, RP11-547L9.1, FTLP5, IGLV3-13,
WBP1LP10, CHRND, IGLV3-26, USP17L24, USP17L25, USP17L26, RP11-274J7.3, RPS15AP17, CHCHD2P5, GOLM2P1, BANF2, SLC5A8, RP13-75G22.1, RP11-666O2.1, MIOXP1, CHRNA9, KRT8P13, RPS2P2, RPSAP63, RP11-407N8.4, OR5B19P, OTOL1, RP11-822E23.4, RP11-810K23.6, ISCU,
HNRNPA1P17, RLBP1, RP11-325P15.1, CYP3A51P, RPL31P47, TIMM21, KRT18P2, DEFB107A, TPTE2P3, AP000654.5, RP11-822E23.5, BIN1, FBXO31, BSNDP4, FSCB, S100A7A, RP11-462H3.2, COQ8A, OR2N1P, TAS2R5, ZNF454, RP11-643N23.1, RP11-1114A5.6, RASSF5, CH17-333M13.1,
RP5-1053E7.3, FOXN3P1, OR7E105P, OR10AC1, CH17-8C20.4, RP11-697E2.12, HIPK4, TATDN3, RP11-347J14.4, NELFA, SULT1A2, RP11-736K12.1, RP11-72M10.8, AC026369.1, RP11-174F8.1, DUX4L20, DUX4L22, DUX4L23, DUX4L24, TTLL2, HEPACAM2, TAS2R42, DSTNP2, CTD-2206N4.4, RPSAP62,
OR11H6, DEFB107B, GPR26, RP11-153M7.1, LHX3, SPNS2, ZNF557, CLHC1, SLC16A1P1, ATP6V0D1, TRIM34, MLPH, IFNL4P1, RP11-395M19.1, FAM90A17, IGHVIII-26-1, GFRA4, MTND6P6, AL591704.7, VRTN, RP11-19P22.2, RPL4P1, HSD11B2, RP1-43O17.2, ZNF514,
KIF2B, POMGNT2, NBPF11, RP11-51L5.4, RP11-1109M24.15, GS1-111G14.1, UBTFL1, RP11-568K15.1, HS3ST6, HTR1D, OR4N1P, AL513523.1, AL513523.2, MTND5P25, AGAP12P, S100A9, UVSSA, NPAS1, RP11-16O13.1, OR52E6, NPAP1P2, TLX1, LEUTX, AC007389.1, STK11IP,
RAB40B, ELF3, WFDC10A, CACNA1F, C2orf72, NAALADL1, AC079776.4, OR4K14, ZNF707, CCDC157, KIAA1755, UNCX, ARL2BPP3, ARHGEF2, RP11-54I5.1, CD5, RP5-884M20.4, OR4X2, PDCD4, OR4C12, RP11-390P2.2, LRRC37A7P, CTB-179I1.1, RP11-76H14.2, OR2Z1,
NUBP1, RP11-420A21.1, FOXN4, DROSHA, AC092642.1, SLFN13, AP000889.1, AC012454.4, AC145141.1, MUC1, RP11-423E7.1, OR4A16, SMIM10L2B, IGKV1D-43, ACY3, AC006466.5, PPIAP30, CLIC6, GYS1, NBPF15, TMEM88, RP1, CEACAMP10, SLC2A7, CSPG4P3Y

Transcription factor: ZNF648 (zinc finger protein 648)
